Compound: somatostatin
Organism: Mus musculus
Source: DrugCentral

Targets (5):
- Sstr1 (somatostatin receptor 1): pIC50 5.89; gpcr
- Sstr2 (somatostatin receptor 2): pIC50 9.55; gpcr
- Sstr3 (somatostatin receptor 3): pIC50 10.1; gpcr
- Sstr4 (somatostatin receptor 4): pIC50 5.89; gpcr
- Sstr5 (somatostatin receptor 5): pIC50 5.89; gpcr
